Organism: Xenopus laevis
Source: Gene Ontology annotations
Aspect: molecular function
Evidence codes: IEA electronic annotation

Genes annotated directly: enables, IEA (7):
map2k1.L, map2k1.S, map2k4.L, map2k5.L, map2k6.L, map2k7.L, map2k7.S

GO term: MAP kinase kinase activity
Catalysis of the concomitant phosphorylation of threonine (T) and tyrosine (Y) residues in a T-X-Y motif in the activation loop of a MAP kinase (MAPK) substrate.
Identifier: GO:0004708
Synonyms: ERK activator kinase activity; MAPK activator activity; MAPKK activity
Parent terms: is a protein serine/threonine/tyrosine kinase activity
